rough endoplasmic reticulum
Homo sapiens, Harmonizome dataset COMPARTMENTS Text-mining Protein Localization Evidence Scores

The rough (or granular) endoplasmic reticulum (ER) has ribosomes adhering to the outer surface; the ribosomes are the site of translation of the mRNA for those proteins which are either to be retained within the cisternae (ER-resident proteins), the proteins of the lysosomes, or the proteins destined for export from the cell. Glycoproteins undergo their initial glycosylation within the cisternae. (Gene Ontology, GO_0005791)

Set type: cellular component
Association: protein-cellular component associations from automated text-mining of biomedical literature
Measurement: association by text-mining

Genes (332):
SEC61A1, ACP3, RPN1, PRL, COMP, TG, ALPG, ALPP, ALPL, INS, POMC, GAB2, FN1, ALB, SEC62, ENGASE, SEC63, DPAGT1, A1BG, RPN2, CANX, IRS1, MARCHF7, DNAH8, MATN3,
SRPRA, HSPA4, TIMM23, GAB3, PTH, DDOST, SAMM50, CALR, P4HB, NPTN, AFP, CD79A, SERPINA1, ACHE, CYP2B6, NT5E, CD34, DECR1, IRS2, LYZ, TSHB, GRB2, CYB5A, FTH1, SST,
FRS2, CALCA, GCG, AMFR, APOB, SRP54, SHC3, FTL, INSR, CSN1S1, MACO1, IRS4, TF, CKAP4, ENO2, DERL1, CAT, TRH, CD68, ENTPD5, SRPX, SRC, REN, P3H1, TIMM44,
LMAN1, MTTP, TSPO, CABP5, BGLAP, G6PC1, THY1, PHF20, MOGS, SLC25A17, DERL3, CABP2, COL2A1, HDLBP, GPX5, CD44, GPX4, BCHE, ISOC1, HSPA5, TRAM1, GPX1, CSH1, PTPN11, MGAT4C,
TIMM17A, PPIB, TMCC1, CHGA, ELK3, ANPEP, CCK, CSH2, TIMM22, DAD1, GAST, PEX14, ACAN, XBP1, TGFB1, HEXD, MGAM, F8, CRTAP, GUSB, MUC2, PCNA, SYP, SERP1, FGF20,
COL1A2, CHRDL1, NPS, MAN1A1, ENTPD4, PAM16, FGF2, NTS, TGOLN2, TRAM2, ERVW-1, SPRY4, SHC1, LHFPL5, THBS3, GPR137B, DNAJC19, TPO, PLP1, NRM, OPCML, DPP4, TH, STT3A, NOMO1,
TMCC2, RBM28, HEXB, HSP90B1, HSP90AA1, AMELX, CTSD, SOD2, CRK, GNRH1, VWF, DOK2, AMELY, TAC1, PLLP, ACP2, DSPP, F2, IGF1, HSD3B1, ARIH2, EDA, LAP3, GAB1, RAB1A,
CTSW, PCYT2, HSD17B12, MYOC, CELA1, CLEC17A, CGA, ESR1, SI, CANT1, CELA3B, EPOR, GLB1, MATN1, NRBP1, GPR45, PEX11B, DOLK, EDN1, STAU1, RPL23, FKBP10, PRNP, PSG5, NTM,
SYVN1, IL3, FSHB, UBE2G2, ERP27, TYR, GGT1, FMOD, GET3, KRAS, GSTA3, CHAT, PPY, NDUFAB1, GSTA4, GSTA2, GSTA1, MAN1B1, PRKRA, MBP, LAMP1, GGT2P, SRP14, LALBA, COL8A2,
TFRC, HM13, SLC2A8, CYP20A1, ASPM, GHRH, DDIT3, AVP, GOT1, FBRS, TNC, NGF, CMAS, GFAP, EFS, CREB3L1, DOK5, ERF, CD4, SLC2A12, KPNA4, SEC23A, TNF, PARP15, CD22,
SCG5, DEFB104B, BCAP31, CD7, PNMT, ADCYAP1, GOT2, NUDT3, FKBP2, SCNN1D, DNAJB9, MAPK1IP1L, CPE, CDK20, PMM1, LBR, PENK, CP, LUM, MDH2, SHC2, GPHA2, RHO, PFKFB1, MDH1,
ATL3, SOS1, SORD, REG3A, HSPD1, HAND1, MAP2, LEP, ALG5, VCAM1, CFTR, LEPR, LHPP, GPX8, LCT, DOK4, PARP9, UBE2G1, AACS, CCDC34, CD37, DNAJB1, LEMD3, SRP9, SRP9P1,
LRP2, SPCS3, B2M, TNMD, EDEM1, HAS1, CABP4, PGRMC1, MYH11, CALB1, CTSK, EDEM2, G6PD, CBLIF, EPYC, CALD1, CDON, CSTB, ESX1, FSD1, KRTCAP2, EXOC5, NEDD9, EIF2S1, STARD5,
GP2, TSPAN16, IL31RA, TXNDC12, CSN2, PRDX4, AGT
